# autosomal recessive limb-girdle muscular dystrophy type 2T

Organism: Rattus norvegicus
Source: Alliance of Genome Resources disease annotations
Evidence codes: IEA electronic annotation

An autosomal recessive limb-girdle muscular dystrophy that has material basis in homozygous or compound heterozygous mutation in the GMPPB gene encoding the beta subunit of GDP-mannose pyrophosphorylase on chromosome 3p21.

Associated genes (1):
- Gmppb (GDP-mannose pyrophosphorylase B): implicated via orthology, IEA based on GMPPB (Hsa)

Identifier: DOID:0110294
Synonyms: LGMD2T; MDDGC14; muscular dystrophy-dystroglycanopathy (limb-girdle) type C14; muscular dystrophy-dystroglycanopathy limb-girdle GMPPB-related; muscular dystrophy limb-girdle type 2T
Parent terms: is a autosomal recessive limb-girdle muscular dystrophy
